Organism: Homo sapiens
Source: Harmonizome dataset GeneRIF Biological Term Annotations
Set type: biological term
Association: gene-biological term associations from literature-supported statements describing functions of genes
Measurement: association by literature curation

Genes (10):
OFD1, ARX, CUL4B, PHF8, BRWD3, MRX82, MECP2, OPHN1, UPF3B, PQBP1

Gene set: xlmr
